Organism: Homo sapiens
Source: Rat Genome Database disease ontology annotations
Evidence codes: ISO sequence orthology

Genes annotated directly (5):
- NGF (nerve growth factor): ISO PMID:28102732
- TRPV1 (transient receptor potential cation channel subfamily V member 1): ISO PMID:28102732 | treatment, ISO PMID:31281589
- TRPA1 (transient receptor potential cation channel subfamily A member 1): ISO PMID:28102732 | treatment, ISO PMID:31281589
- TAC1 (tachykinin precursor 1): ISO PMID:28102732
- IL13 (interleukin 13): ISO PMID:28102732

Further genes annotated to more specific terms (17):
- AGER (advanced glycosylation end-product specific receptor)
- CDH17 (cadherin 17)
- CTNNA3 (catenin alpha 3)
- GC (GC vitamin D binding protein)
- HERC2 (HECT and RLD domain containing E3 ubiquitin protein ligase 2)
- HLA-B (major histocompatibility complex, class I, B)
- HLA-DOA (major histocompatibility complex, class II, DO alpha)
- HLA-DPB1 (major histocompatibility complex, class II, DP beta 1)
- HLA-E (major histocompatibility complex, class I, E)
- PLA2G4A (phospholipase A2 group IVA)
- PRKCA (protein kinase C alpha)
- PRKD1 (protein kinase D1)
- PTGS1 (prostaglandin-endoperoxide synthase 1)
- PTGS2 (prostaglandin-endoperoxide synthase 2)
- TENM3 (teneurin transmembrane protein 3)
- TGFB1 (transforming growth factor beta 1)
- TNF (tumor necrosis factor)

Disease: environmentally induced asthma
An intrinsic asthma that is characterized by exposure to tobacco smoke and other inflammatory gases or particulate matter.
Identifier: DOID:0080819
Synonyms: environment-induced asthma; irritant asthma
Parent terms: is a intrinsic asthma
Child terms with annotated genes: occupational asthma (17)
